Organism: Homo sapiens
Source: Enrichr library Rare Diseases AutoRIF ARCHS4 Predictions
Set type: genes associated with a disease
Resource: https://amp.pharm.mssm.edu/geneshot/

Genes (200):
DNAJC6, KCNJ9, MBP, KCNT1, TMEM151A, B3GAT1, DLGAP3, SCN2B, UNC13A, CHD5, OLFM1, SPTBN4, ARHGEF4, NAPB, SYT11, HAPLN4, PNMA8B, FAM131B, GRIN2A, IQSEC3, APLP1, GDI1, KCNJ10, SULT4A1, PRKAR1B,
NDRG2, SYN2, BSN, THRA, MAP1A, PPP3R1, SEPTIN5, MAPK8IP1, ATP1A3, MAPRE3, MAPT, SEPTIN4, PPP2R2C, CNTNAP1, IGSF8, DNAJB2, PLEKHB1, GPRC5B, CPNE6, SYN1, TMEM59L, RUNDC3A, ADGRB2, DIRAS2, FBXL16,
JPH3, STX1B, KIF5A, KNDC1, PCDHGC5, TUBB4A, CPLX1, STMN3, ANKRD24, SPTAN1, ATP6V0A1, ATP1A2, PTGDS, MAP3K10, DIRAS1, KIF1A, CABP1, PIP5K1C, RP5-1187M17.10, CAMK2A, FAM168A, TMEM151B, VAMP2, PI4KA, NRGN,
CAMK2B, CDK5R2, CPLX2, KIF3C, PIANP, CADM3, SNPH, PEX5L, MTURN, GABBR1, PHF24, NPTX1, NRXN2, SLC6A17, TOLLIP, SLC25A18, NCS1, SLC1A2, LMTK3, SLC6A7, CHRM1, GAS7, SNCB, SNAP91, SLC22A17,
PKD1, RASGRF1, SLC6A1, TMOD2, CLIP3, ARHGEF25, FAIM2, SLC25A23, CCK, RAP1GAP, APBB1, KCNS1, YWHAH, CALM3, PHYHIP, YWHAG, KLC2, SYP, GNAO1, HCN2, RAPGEF4, RAB6B, NPTXR, LGI3, KCNH3,
KCNJ4, PAQR6, KCNC1, PPFIA3, BRSK1, RAB3A, PSD, GRIN1, SYNGR1, GABRD, SLC8A2, DDN, MAPK8IP2, LYNX1, TPPP, SV2B, SCN1B, CAMKK2, DLG4, RPH3A, RBFOX1, UNC5A, GABRA1, TEF, PDZD4,
SYT1, KCNC3, NCDN, DNM1, HPCA, EPB41L1, CALM1, RIMS3, CEND1, CHN1, ABCA2, KCNQ2, KIAA0513, SRCIN1, CASKIN1, ASPNAT, VSNL1, GALNT17, STXBP1, SLC12A5, ATP2B2, PPFIA4, NGEF, SCAMP5, DOCK3,
AK5, PACSIN1, DLGAP1, CA11, ABR, ATP1B2, TMEM235, ARNT2, KCNA2, HPCAL4, CLSTN3, CAMK2N1, NDRG4, CARNS1, AGAP2, STX1A, MTSS2, MCF2L, IDS, SNAP25, SLC17A7, ATP2B3, ADORA1, ADAM11, FAM163B

Gene list: Photosensitive epilepsy
